GO term: 18S rRNA (adenine(1779)-N(6)/adenine(1780)-N(6))-dimethyltransferase activity
Species: Canis lupus familiaris
Database: Gene Ontology annotations
Description: Catalysis of the reaction: 4 S-adenosyl-L-methionine + adenine(1779)/adenine(1780) in 18S rRNA = 4 S-adenosyl-L-homocysteine + N(6)-dimethyladenine(1779)/N(6)-dimethyladenine(1780) in 18S rRNA.
Identifier: GO:0052909
Parent terms: is a rRNA (adenine-N6,N6-)-dimethyltransferase activity
Aspect: molecular function
Evidence codes: IEA electronic annotation

Genes annotated directly (2):
- DIMT1 (DIM1 rRNA methyltransferase and ribosome maturation factor): enables, IEA
- LOC478072 (probable dimethyladenosine transferase): enables, IEA
